mesenchyme pectoral fin
Danio rerio, Alliance of Genome Resources curated wild-type expression

Mesenchyme that is part of the pectoral fin.

Identifier: ZFA:0001000
Synonyms: mesenchyme pectoral fins
Parent terms: is a anatomical entity; is a mesenchyme; part of pectoral fin
Aspect: zebrafish anatomy

Genes expressed here (62):
- aldh1a2 (aldehyde dehydrogenase 1 family, member A2): (Pharyngula:Prim-15, RNA in situ) PMID:11688558; (Larval:Protruding-mouth, RNA in situ) PMID:16774994; 1 more
- and1 (actinodin1): (Hatching:Long-pec, RNA in situ) PMID:24858471
- bmp4 (bone morphogenetic protein 4): (Pharyngula:Prim-15, RNA in situ) PMID:27747403; (Hatching:Long-pec, RNA in situ) PMID:24858471; 1 more
- col2a1a (collagen, type II, alpha 1a): (Hatching:Long-pec, RNA in situ) PMID:23913342
- csnk1a1 (casein kinase 1, alpha 1): (Hatching:Long-pec, RNA in situ) PMID:18064361
- dcc (DCC netrin 1 receptor): (Pharyngula:Prim-25, RNA in situ) PMID:16028271
- dcun1d2a (DCN1, defective in cullin neddylation 1, domain containing 2a): (Hatching:Long-pec, RNA in situ); (Pharyngula:High-pec, RNA in situ)
- desma (desmin a): (Hatching:Long-pec, RNA in situ) PMID:23840804
- dlx5a (distal-less homeobox 5a): (Hatching:Long-pec, RNA in situ) PMID:37083955
- etv4 (ETS variant transcription factor 4): (Pharyngula:Prim-25, RNA in situ) PMID:24759614; (Hatching:Long-pec, RNA in situ) PMID:24759614
- evx1 (even-skipped homeobox 1): (Hatching:Long-pec, RNA in situ) PMID:18638469
- evx2 (even-skipped homeobox 2): (Hatching:Long-pec, RNA in situ) PMID:18638469
- fgf10a (fibroblast growth factor 10a): (Hatching:Long-pec, RNA in situ) PMID:37083955; (Pharyngula:Prim-15, RNA in situ) PMID:16949569; 3 more
- fgf24 (fibroblast growth factor 24): (Pharyngula:Prim-15, RNA in situ) PMID:22619390; (Larval:Protruding-mouth, RNA in situ) PMID:22619390; 3 more
- flot1b (flotillin 1b): (Hatching:Long-pec, RNA in situ) PMID:15690489
- flot2a (flotillin 2a): (Hatching:Long-pec, RNA in situ) PMID:15690489
- gnav1 (guanine nucleotide binding protein (G protein) alpha v1): (Hatching:Long-pec, RNA in situ) PMID:38727814
- hand2 (heart and neural crest derivatives expressed 2): (Hatching:Long-pec, RNA in situ) PMID:20950450; (Hatching:Long-pec, RNA in situ) PMID:12223419; 3 more
- hdac1 (histone deacetylase 1): (Hatching:Long-pec, RNA in situ) PMID:15376317
- hes1 (hes family bHLH transcription factor 1): (Hatching:Long-pec, RNA in situ) PMID:23840804
- hes6 (hes family bHLH transcription factor 6): (Hatching:Long-pec, RNA in situ) PMID:23840804
- hibadha (3-hydroxyisobutyrate dehydrogenase a): (Hatching:Long-pec, RNA in situ) PMID:18638469
- hibadhb (3-hydroxyisobutyrate dehydrogenase b): (Hatching:Long-pec, RNA in situ) PMID:18638469
- hoxa10b (homeobox A10b): (Pharyngula:High-pec, RNA in situ) PMID:18638469; (Hatching:Pec-fin, RNA in situ) PMID:18638469; 2 more
- hoxa11a (homeobox A11a): (Hatching:Long-pec, RNA in situ) PMID:18638469
- hoxa11b (homeobox A11b): (Pharyngula:High-pec, RNA in situ) PMID:18638469; (Pharyngula:Prim-25, RNA in situ) PMID:18638469; 2 more
- hoxa13a (homeobox A13a): (Larval:Protruding-mouth, RNA in situ) PMID:18638469; (Pharyngula:Prim-25, RNA in situ) PMID:18638469; 4 more
- hoxa13b (homeobox A13b): (Pharyngula:Prim-25, RNA in situ) PMID:18638469; (Hatching:Long-pec, RNA in situ) PMID:27533041; 3 more
- hoxa9b (homeobox A9b): (Pharyngula:Prim-25, RNA in situ) PMID:18638469; (Hatching:Pec-fin, RNA in situ) PMID:18638469; 2 more
- hoxc6a (homeobox C6a): (Pharyngula:Prim-25, RNA in situ) PMID:10518498; (Pharyngula:Prim-15, RNA in situ) PMID:10518498
- hoxd10a (homeobox D10a): (Hatching:Long-pec, RNA in situ) PMID:18638469; (Pharyngula:Prim-25, RNA in situ) PMID:18638469; 3 more
- hoxd11a (homeobox D11a): (Pharyngula:High-pec, RNA in situ) PMID:18638469; (Pharyngula:Prim-25, RNA in situ) PMID:18638469; 3 more
- hoxd12a (homeobox D12a): (Hatching:Pec-fin, RNA in situ) PMID:18638469; (Hatching:Long-pec, RNA in situ) PMID:18638469; 3 more
- hoxd13a (homeobox D13a): (Pharyngula:Prim-25, RNA in situ) PMID:18638469; (Pharyngula:High-pec, RNA in situ) PMID:18638469; 4 more
- hoxd9a (homeobox D9a): (Pharyngula:Prim-25, RNA in situ) PMID:18638469; (Hatching:Pec-fin, RNA in situ) PMID:18638469; 3 more
- jag2b (jagged canonical Notch ligand 2b): (Hatching:Long-pec, RNA in situ) PMID:23840804
- klf2b (KLF transcription factor 2b): (Hatching:Long-pec, RNA in situ) PMID:19210963
- lnpka (lunapark, ER junction formation factor a): (Hatching:Long-pec, RNA in situ) PMID:18638469
- mib1 (MIB E3 ubiquitin protein ligase 1): (Hatching:Long-pec, RNA in situ) PMID:23840804
- mib2 (MIB E3 ubiquitin protein ligase 2): (Hatching:Long-pec, RNA in situ) PMID:23840804
- mmp11a (matrix metallopeptidase 11a): (Hatching:Long-pec, immunohistochemistry) PMID:31816958
- msx1b (muscle segment homeobox 1b): (Hatching:Long-pec, RNA in situ) PMID:24858471
- msx3 (muscle segment homeobox 3): (Hatching:Long-pec, RNA in situ) PMID:24858471; (Hatching:Long-pec, RNA in situ) PMID:20950450; 2 more
- notch1a (notch receptor 1a): (Hatching:Long-pec, RNA in situ) PMID:23840804
- notch3 (notch receptor 3): (Hatching:Long-pec, RNA in situ) PMID:23840804
- osr2 (odd-skipped related transciption factor 2): (Hatching:Long-pec, RNA in situ) PMID:23913342
- pdlim7 (PDZ and LIM domain 7): (Hatching:Long-pec, RNA in situ) PMID:19895804; (Hatching:Long-pec, RNA in situ) PMID:20950450; 1 more
- phox2bb (paired like homeobox 2Bb): (Pharyngula:High-pec, RNA in situ) PMID:15817223
- prdm1a (PR domain containing 1a, with ZNF domain): (Hatching:Long-pec, RNA in situ) PMID:37083955
- sall1a (spalt-like transcription factor 1a): (Pharyngula:Prim-25, RNA in situ) PMID:16501170
- sall4 (spalt-like transcription factor 4): (Hatching:Long-pec, RNA in situ) PMID:16501170
- sema3h (sema domain, immunoglobulin domain (Ig), short basic domain, secreted, (semaphorin) 3H): (Hatching:Pec-fin, RNA in situ) PMID:15939377; (Hatching:Long-pec, RNA in situ) PMID:15939377
- shha (sonic hedgehog signaling molecule a): (Pharyngula:Prim-15, RNA in situ) PMID:11688558; (Pharyngula:Prim-15, RNA in situ) PMID:12223419; 1 more
- sox10 (SRY-box transcription factor 10): (Pharyngula:High-pec, RNA in situ) PMID:15817223
- tapt1b (transmembrane anterior posterior transformation 1b): (Larval:Protruding-mouth, RNA in situ) PMID:26365339
- tax1bp1b (Tax1 (human T-cell leukemia virus type I) binding protein 1b): (Hatching:Long-pec, RNA in situ) PMID:18638469
- tbx15 (T-box transcription factor 15): (Hatching:Long-pec, RNA in situ) PMID:12175500; (Pharyngula:Prim-15, RNA in situ) PMID:12175500; 1 more
- tbx18 (T-box transcription factor 18): (Pharyngula:Prim-15, RNA in situ) PMID:12175500; (Larval:Protruding-mouth, RNA in situ) PMID:12175500; 1 more
- tbx2b (T-box transcription factor 2b): (Pharyngula:High-pec, RNA in situ) PMID:10664151
- tbx5a (T-box transcription factor 5a): (Pharyngula:Prim-15, RNA in situ) PMID:10495283; (Pharyngula:Prim-15, RNA in situ) PMID:15653502; 12 more
- vclb (vinculin b): (Hatching:Long-pec, RNA in situ) PMID:23840804
- wnt9a (wingless-type MMTV integration site family, member 9A): (Hatching:Long-pec, RNA in situ) PMID:20566374
